# (3S,4R)-Tofacitinib

Organism: Homo sapiens
Source: Probes & Drugs

Targets (4):
- JAK3 (Janus kinase 3): biochemical pActivity 6.82
- MAP4K5 (mitogen-activated protein kinase kinase kinase kinase 5): biochemical pActivity 6.1
- MAP4K3 (mitogen-activated protein kinase kinase kinase kinase 3): biochemical pActivity 6.34
- JAK2 (Janus kinase 2): biochemical pActivity 6.38
